ZNF589 (zinc finger protein 589)
Homo sapiens, ChEA3 tissue library, brain

Content: genes co-expressed with the factor in samples of this tissue

Co-expressed genes (300):
GAPDHP57, CLDN25, FEM1AP4, CNGA2, FRG2LP, AC007228.8, GAGE12B, RP11-608O8.2, CTB-88F18.3, PTBP2, RP11-20I6.1, RBBP4, ZNF487, RP3-355L5.3, AMMECR1, RNF146, RP11-343C2.10, STRN3, CASP2, CTC-559E9.13, RAD52, APLF, C3orf49, EIF4E, SETP17,
HNRNPA1L2, LINC02898, MS4A3, ZMYM1, SKIDA1, EYA3, KIAA0825, HCAR1, AIMP1P1, CHD1L, ARF4P3, RDH16, TECRL, TRA2A, ATP6V1G1P2, C4BPB, ARID2, SET, PROX2, TAS2R4, RBM6, TTC3P1, TMEM236, RP11-656G20.1, COL6A6,
ANKRD10, HPDL, ZNF286A, CXADR, FAM117B, DYNAP, KIR3DX1, CTD-2554C21.2, RP11-554D14.1, JCHAINP1, SLC30A2, DAAM1, AASS, TCF23, SBNO1, CNOT9, TMEM209, GALR1, IGFL4, THRAP3, C20orf141, ACSM2B, NPAP1, PDE6A, TPTE2P2,
SIMC1, ZC2HC1A, DNM1P46, AC144568.4, MRPL42, NANOG, CBY3, MED28P8, SLC22A25, TNFRSF9, CTD-2571E19.3, CTD-2026D20.3, NR6A1, PRELID3B, TOB1, OCLN, ZNF250, PKD1L2, MMS22L, PRKD3, PHIP, TIGD1, AMD1P4, SINHCAF, ADCY10P1,
SPATA31E3P, ALPK1, EFCAB3, OR10X1, CCDC15, EPPIN, RP11-333E13.4, SAR1A, NUDT16L2P, TMEM41B, DUOX2, RP11-61F5.1, AC011295.1, ASZ1, SUPT16H, HTRA4, CDH26, RBM4B, RP11-307A17.2, MRPL37P1, C18orf54, CABP4, BEST2, ARL17B, APELA,
LSM12, LRRTM4, C9orf72, CATSPERB, MED7, INTS6, DDX5, CFAP69, ANKLE1, CLCN3P1, IGDCC4, ADH4, HELB, C1orf56, AKR1B15, RPL21P135, EIF2S3, F2RL3, SLC47A1, ANP32E, INSL6, PTPN7, RGPD5, CCDC125, AL023806.1,
COPS3, ZNF471, OLA1P3, HINFP, CTD-2311M21.2, CSNK1A1, SPATA6L, SIGLEC10, SALL4, MDM4, LPAL2, TMEM182, SLFN12L, AKAP13, ADGRF1, SYNPO2, HTN1, TOGARAM2, TIFA, LDHAL6CP, DPYSL2, PJVK, TIA1, WDHD1, TLK1,
HSD17B2, CTCFL, SSBP2, FEZF1, PAN3, RCOR1, BSND, PARP15, CTD-2349B8.1, FBXO24, PALM2AKAP2, HECTD2, TNRC6B, RP11-820K3.3, DUXAP7, LBR, ZNF518B, XKR5, COLEC11, UTS2B, GPX5, RPS4XP5, PLA2G4D, PRDM14, EIF2S1,
FMO5, SLX4IP, DMKN, KLRD1, PLIN5, SERPINA10, ABHD17AP9, ACOT11, RP11-572P18.1, SPATA1, RP11-762H8.2, ALG9, CASP14, ARSG, POGZ, GADL1, ZNF460, AC006116.20, UGGT2, PPP6R3, XRCC5, HSP90AB1, LDHB, KYNU, RP11-1134I14.2,
LCLAT1, CYB5R5, KLF7, PNISR, RP11-526A4.1, AL365202.1, RP11-490K7.4, ARHGAP15, NOX5, ACSM2A, RANBP17, SLIRP-OT1, RP11-169L17.3, CKMT2, FAM76A, LHFPL5, SHISAL2A, PIAS1, ZNF486, SPDYE16, SECISBP2, RP11-484L7.2, ADGB, ARID1B, BAG4,
ZNF80, TOR1AIP2, HMSD, MCTP2, RP11-58E21.1, NIBAN3, CCDC38, RP5-1000K24.2, SETMAR, CTD-2301A4.3, BAZ2B, RSPH10B, RP11-153M7.3, TXLNGY, SFRP1, ZNF969P, EYS, RP11-234A1.1, ERVW-1, CYP1A2, RRN3P1, WHAMMP3, GPC3, LCK, PINLYP,
CTH, TCERG1, EFNA5, FANCD2, OR8S1, FCAR, TMEM33, AC008072.1, NDC80, CYP4F8, MIER1, AGBL4, GPR82, PAEP, MED28P3, AC068044.1, RP11-455G16.1, RP11-568K15.1, KLHL28, SNX29P2, ARHGEF10, SEMA3A, SH2D3A, ZNF22, ZC3H12D
